Organism: Arabidopsis thaliana
Source: Gene Ontology annotations
Aspect: molecular function
Evidence codes: IBA biological aspect of ancestor; IDA direct assay; IEA electronic annotation; IMP mutant phenotype; NAS non-traceable author statement

Genes annotated directly (5):
- CSLD5 (cellulose synthase-like D5): enables, NAS PMID:17892446
- UGT73C6 (UDP-glucosyl transferase 73C6): enables, IEA
- ALG10 (DIE2/ALG10 family): enables, IMP PMID:21707802
- UGT76B1 (UDP-Glycosyltransferase superfamily protein): enables, IMP PMID:22080599
- DOGT1 (don-glucosyltransferase 1): enables, IDA PMID:16214889; IEA

Genes annotated directly: enables, IBA (20):
- CALS5 (callose synthase 5)
- PARVUS (Nucleotide-diphospho-sugar transferases superfamily protein)
- GSL04 (glucan synthase-like 4)
- GSL8 (glucan synthase-like 8)
- CALS1 (callose synthase 1)
- GATL5 (galacturonosyltransferase 5)
- GSL09 (glucan synthase-like 9)
- GATL7 (galacturonosyltransferase-like 7)
- GSL12 (glucan synthase-like 12)
- GSL1 (glucan synthase-like 1)
- GATL3 (galacturonosyltransferase-like 3)
- GATL6 (galacturonosyltransferase 6)
- LGT8 (glucosyl transferase family 8)
- GSL05 (glucan synthase-like 5)
- GSL03 (glucan synthase-like 3)
- GATL4 (galacturonosyltransferase-like 4)
- GATL2 (galacturonosyltransferase-like 2)
- GATL10 (galacturonosyltransferase-like 10)
- LGT9 (Nucleotide-diphospho-sugar transferases superfamily protein)
- GSL10 (glucan synthase-like 10)

Further genes annotated to more specific terms (201):
AT1G05675, AT1G06000, AT1G10400, AT1G50580, AT1G51210, AT1G64910, AT1G64920, AT2G16890, AT2G19880, AT2G22590, AT2G22930, AT2G28080, AT2G29710, AT2G30150, AT2G31790, AT2G36770, AT2G36780, AT2G36970, AT2G39630, AT2G44660, AT3G02100, AT3G21790, AT3G22250, AT3G29630, AT3G46650,
AT3G46680, AT3G46690, AT3G46700, AT3G46720, AT3G55700, AT3G55710, AT4G09500, AT4G14090, AT4G15260, AT4G15270, AT4G27560, AT4G27570, AT4G36770, AT5G03490, AT5G05880, AT5G05890, AT5G05900, AT5G12890, AT5G17040, AT5G37950, AT5G38010, AT5G38040, AT5G38460, AT5G49690, AT5G53990,
AT5G54010, AT5G65550, AT5G65685, ATCSLB05, ATSPS4F, ATTPS6, CalS7, CESA1, CESA10, CESA2, CESA4, CESA5, CESA6, CESA9, CEV1, CSLB01, CSLB02, CSLB03, CSLB04, CSLB06, CSLD1, CSLD2, CSLD3, CSLD4, CSLD6,
CSLE1, CSLG1, CSLG2, CSLG3, EBS1, EPC1, EXGT-A3, GBSS1, GSL11, GT72B1, HEXO2, HYR1, IAGLU, IRX1, IRX3, RGP1, SGT, SPS1F, SPS2F, SPS3F, SS1, SS2, SS3, SS4, SUS1,
SUS2, SUS3, SUS4, SUS5, SUS6, TCH4, TPS1, TPS2, TPS3, TPS4, UF3GT, UGT71B1, UGT71B5, UGT71B6, UGT71B8, UGT71C1, UGT71C2, UGT71C3, UGT71C4, UGT71C5, UGT71D1, UGT72B3, UGT72E1, UGT72E2, UGT72E3,
UGT73B1, UGT73B2, UGT73B3, UGT73B4, UGT73B5, UGT73C1, UGT73C2, UGT73C7, UGT73D1, UGT74B1, UGT74D1, UGT74E2, UGT74F1, UGT74F2, UGT75B1, UGT75B2, UGT76C1, UGT76C2, UGT76D1, UGT76E1, UGT76E11, UGT76E12, UGT76E2, UGT78D1, UGT78D2,
UGT78D3, UGT80B1, UGT84A1, UGT84A2, UGT84A3, UGT84A4, UGT84B1, UGT84B2, UGT85A1, UGT85A2, UGT85A3, UGT85A4, UGT85A5, UGT85A7, UGT87A2, UGT88A1, UGT89B1, URH2, VTC2, VTC5, XTH1, XTH10, XTH11, XTH12, XTH13,
XTH14, XTH15, XTH16, XTH17, XTH18, XTH19, XTH2, XTH20, XTH21, XTH24, XTH25, XTH26, XTH28, XTH29, XTH3, XTH30, XTH31, XTH32, XTH33, XTH4, XTH5, XTH6, XTH7, XTH8, XTH9,
XTR6

GO term: glucosyltransferase activity
Catalysis of the transfer of a glucosyl group to an acceptor molecule, typically another carbohydrate or a lipid.
Identifier: GO:0046527
Parent terms: is a hexosyltransferase activity
Child terms with annotated genes: dolichyl-phosphate-glucose-glycolipid alpha-glucosyltransferase activity (3); cellulose synthase activity (27); xyloglucan:xyloglucosyl transferase activity (33); flavonol 7-O-beta-glucosyltransferase activity (6); alpha-1,4-glucan glucosyltransferase (NDP-glucose donor) activity (6); UDP-glucosyltransferase activity (179)
